Organism: Gallus gallus
Source: Gene Ontology annotations
Aspect: biological process
Evidence codes: IBA biological aspect of ancestor

Genes annotated directly (2):
- RFLNA (refilin A): involved in, IBA
- RFLNB (refilin B): involved in, IBA

Further genes annotated to more specific terms (2):
IHH, PTHLH

GO term: negative regulation of chondrocyte development
Any process that decreases the rate, frequency, or extent of the process whose specific outcome is the progression of a chondrocyte over time, from its commitment to its mature state. Chondrocyte development does not include the steps involved in committing a chondroblast to a chondrocyte fate.
Identifier: GO:0061182
Parent terms: is a negative regulation of cell development; is a negative regulation of chondrocyte differentiation; is a regulation of chondrocyte development
Regulates: negatively regulates chondrocyte development
Child terms with annotated genes: negative regulation of chondrocyte hypertrophy (2)
